Organism: Schizosaccharomyces pombe
Source: Gene Ontology annotations
Aspect: molecular function
Evidence codes: IBA biological aspect of ancestor; IEA electronic annotation

Genes annotated directly (1):
- put2 (delta-1-pyrroline-5-carboxylate dehydrogenase): enables, IEA; IBA

GO term: L-glutamate gamma-semialdehyde dehydrogenase (NAD+) activity
L-glutamate 5-semialdehyde + NAD+ + H2O = L-glutamate + NADH + 2 H+.
Identifier: GO:0003842
Parent terms: is a aldehyde dehydrogenase (NAD+) activity
